GNF-PF-1654
Homo sapiens, DGIdb

Targets (5):
- ALDH1A1 (aldehyde dehydrogenase 1 family member A1): DTC
- EHMT2 (euchromatic histone lysine methyltransferase 2): DTC
- GMNN (geminin DNA replication inhibitor): DTC
- IDH1 (isocitrate dehydrogenase (NADP(+)) 1): DTC
- KDM4A (lysine demethylase 4A): DTC
